Organism: Macaca mulatta
Source: Gene Ontology annotations
Aspect: biological process
Evidence codes: IEA electronic annotation

Genes annotated directly (3):
- DACH1 (dachshund family transcription factor 1): involved in, IEA
- AICDA (activation induced cytidine deaminase): involved in, IEA
- NUGGC (nuclear GTPase, germinal center associated): involved in, IEA

Further genes annotated to more specific terms (6):
- ATRX (ATRX chromatin remodeler)
- CDC7
- DBF4 (DBF4 zinc finger)
- DBF4B (DBF4 zinc finger B)
- GMNN (geminin DNA replication inhibitor)
- INO80 (INO80 complex ATPase subunit)

GO term: regulation of nuclear cell cycle DNA replication
Any process that modulates the frequency, rate or extent of The DNA-dependent DNA replication that occurs in the nucleus of eukaryotic organisms as part of the cell cycle.
Identifier: GO:0033262
Synonyms: regulation of DNA replication involved in S phase; regulation of DNA replication involved in S-phase
Parent terms: is a regulation of cell cycle process; is a regulation of DNA-templated DNA replication
Regulates: regulates nuclear DNA replication
Child terms with annotated genes: positive regulation of nuclear cell cycle DNA replication (5); negative regulation of nuclear cell cycle DNA replication (1); regulation of mitotic cell cycle DNA replication (1)
